# positive regulation of protein localization to kinetochore

Organism: Saccharomyces cerevisiae S288C
Source: Gene Ontology annotations
Aspect: biological process
Evidence codes: IDA direct assay

Any process that activates or increases the frequency, rate or extent of protein localization to kinetochore.

Genes annotated directly (1):
- CDC7 (serine/threonine protein kinase CDC7): involved in, IDA (has input CSE4) PMID:34432494

Identifier: GO:1905342
Synonyms: positive regulation of protein localisation to kinetochore; up regulation of protein localisation to kinetochore; up regulation of protein localization to kinetochore; up-regulation of protein localisation to kinetochore; up-regulation of protein localization to kinetochore; upregulation of protein localisation to kinetochore
Parent terms: is a positive regulation of protein localization; is a regulation of protein localization to kinetochore
Regulates: positively regulates protein localization to kinetochore
